Set: phosphorylase
Species: Homo sapiens
Database: Harmonizome dataset GeneRIF Biological Term Annotations
Set type: biological term
Association: gene-biological term associations from literature-supported statements describing functions of genes
Measurement: association by literature curation

Genes (39):
CCL2, CXCL8, DCK, DPYD, EGR1, FAS, GDPGP1, HNRNPH1, HNRNPH2, HNRNPK, HSPB1, IFNA1, ITGA5, ITGAV, ITGB1, ITGB3, LOC647275, MAPK3, MKI67, MTAP, OGT, PGR, PHKA2, PNP, PNPT1,
PPP1R3A, PTGS2, PYGB, PYGL, PYGM, THBS1, TK1, TK2, TUBB3, TYMP, TYMS, UPP1, UPP2, VEGFA
